Organism: Homo sapiens
Source: Alliance of Genome Resources disease annotations
Evidence codes: IAGP association of genotype and phenotype

Associated genes (1):
- ERCC2 (ERCC excision repair 2, TFIIH core complex helicase subunit): implicated, IAGP PMID:11443545; IAGP

Disease: cerebrooculofacioskeletal syndrome 2
A cerebrooculofacioskeletal syndrome that has material basis in compound heterozygous mutation in the DNA repair gene XPD (ERCC2) on chromosome 19q13.
Identifier: DOID:0080912
Synonyms: COFS2
Parent terms: is a cerebrooculofacioskeletal syndrome; is a arthrogryposis multiplex congenita; is a intellectual disability; is a cataract; is a Craniofacial Abnormalities
